# transferase complex

Organism: Candida albicans SC5314
Source: Gene Ontology annotations
Aspect: cellular component
Further genes annotated only to more specific terms: 327
Evidence codes: IBA biological aspect of ancestor; IMP mutant phenotype

A protein complex capable of catalyzing the transfer of a group, e.g. a methyl group, glycosyl group, acyl group, phosphorus-containing, or other groups, from one compound (generally regarded as the donor) to another compound (generally regarded as the acceptor).

Genes annotated directly (1):
- ERI1: part of, IMP PMID:39119676; IBA

Identifier: GO:1990234
Parent terms: is a catalytic complex
Child terms with annotated genes: 1,3-beta-D-glucan synthase complex (2); ubiquitin ligase complex (70); EKC/KEOPS complex (4); glycosylphosphatidylinositol-N-acetylglucosaminyltransferase (GPI-GnT) complex (3); palmitoyltransferase complex (3); alpha,alpha-trehalose-phosphate synthase complex (UDP-forming) (4); acetolactate synthase complex (2); CAAX-protein geranylgeranyltransferase complex (2); glycine cleavage complex (1); protein farnesyltransferase complex (2); Rab-protein geranylgeranyltransferase complex (3); oligosaccharyltransferase complex (5); riboflavin synthase complex (1); ubiquitin conjugating enzyme complex (3); mannosyltransferase complex (12); polyprenyl diphosphate synthase complex (4); Atg12-Atg5-Atg16 complex (2); methyltransferase complex (14); GPI-anchor transamidase complex (4); oxoglutarate dehydrogenase complex (4); transferase complex, transferring phosphorus-containing groups (136); inositol phosphoceramide synthase complex (3); SUMO ligase complex (5); acetyltransferase complex (45); sulfurtransferase complex (3); MUB1-RAD6-UBR2 ubiquitin ligase complex (1)
